Organism: Homo sapiens
Source: miEAA, NPInter precursor

microRNAs (4):
- hsa-mir-181d
- hsa-mir-191
- hsa-mir-181c
- hsa-mir-451a

microRNA set: NONHSAG043050
